GO term: response to calcium ion
Species: Homo sapiens
Database: Gene Ontology annotations
Description: Any process that results in a change in state or activity of a cell or an organism (in terms of movement, secretion, enzyme production, gene expression, etc.) as a result of a calcium ion stimulus.
Identifier: GO:0051592
Synonyms: response to Ca2+ ion
Parent terms: is a response to metal ion
Child terms with annotated genes: detection of calcium ion (15); cellular response to calcium ion (71)
Aspect: biological process
Evidence codes: IDA direct assay; IEA electronic annotation; IMP mutant phenotype; IPI physical interaction; ISS sequence or structural similarity; TAS traceable author statement

Genes annotated directly (29):
- SLC25A12 (solute carrier family 25 member 12): involved in, IDA PMID:11566871; IEA
- HOMER1 (homer scaffold protein 1): involved in, IDA PMID:14505576
- TTN (titin): involved in, IDA PMID:7607248
- PPP3CA (protein phosphatase 3 catalytic subunit alpha): involved in, IDA PMID:18815128
- THBS1 (thrombospondin 1): involved in, IDA PMID:18757424; IDA PMID:6777381
- CALM3 (calmodulin 3): involved in, IDA PMID:7607248
- FGB (fibrinogen beta chain): involved in, IDA PMID:6777381
- PDCD6 (programmed cell death 6): involved in, IDA PMID:12445460; IDA PMID:17196169; ISS; IEA
- FGA (fibrinogen alpha chain): involved in, IDA PMID:6777381; IEA
- TRPV6 (transient receptor potential cation channel subfamily V member 6): involved in, ISS; IEA
- SLC25A13 (solute carrier family 25 member 13): involved in, IDA PMID:11566871; IEA
- SEC31A (SEC31 homolog A, COPII component): involved in, IDA PMID:17196169
- CAPN3 (calpain 3): involved in, ISS
- CALM1 (calmodulin 1): involved in, IDA PMID:7607248
- NEDD4 (NEDD4 E3 ubiquitin protein ligase): involved in, TAS PMID:9405440
- AQP3 (aquaporin 3 (Gill blood group)): involved in, TAS PMID:17943189
- CAV1 (caveolin 1): involved in, IEA; ISS PMID:19052258
- ITPKA (inositol-trisphosphate 3-kinase A): involved in, IDA PMID:1847047
- TRPC3 (transient receptor potential cation channel subfamily C member 3): involved in, IDA PMID:21062895
- ITPR3 (inositol 1,4,5-trisphosphate receptor type 3): involved in, IDA PMID:19052258
- KCNMA1 (potassium calcium-activated channel subfamily M alpha 1): involved in, IDA PMID:12388065; IDA PMID:18458941
- ADAM9 (ADAM metallopeptidase domain 9): involved in, IMP PMID:11162558
- CALM2 (calmodulin 2): involved in, IDA PMID:7607248
- TNNT2 (troponin T2, cardiac type): involved in, IDA PMID:2530435; IMP PMID:8205619
- ANXA11 (annexin A11): involved in, IDA PMID:12601007; IDA PMID:9188810
- TRPC1 (transient receptor potential cation channel subfamily C member 1): involved in, IDA PMID:14505576; IDA PMID:19052258
- AHCYL1 (adenosylhomocysteinase like 1): involved in, IDA PMID:18829453
- PEF1 (penta-EF-hand domain containing 1): involved in, IPI with ALG2 PMID:11278427
- FGG (fibrinogen gamma chain): involved in, IDA PMID:6777381; IEA

Genes annotated directly: involved in, IEA (19):
AANAT, AMELX, ANXA7, CACNG2, CASR, CCND1, DUSP1, ENTPD6, GDI1, GIPR, HCN1, HNRNPD, MTTP, P2RX5, PENK, RYR2, SYT1, TXNIP, VPS54

Shown not to apply (1):
- D2HGDH (D-2-hydroxyglutarate dehydrogenase): involved in, ISS PMID:15070399

Further genes annotated to more specific terms (76):
ACER1, ADCY1, ADCY8, ADD1, ADGRV1, AKR1C3, ALOX15, ALOX5AP, ASPH, BRAF, CACYBP, CALML3, CAMK2D, CARF, CASQ2, CHP2, CLIC4, CPNE1, CPNE2, CPNE3, CPNE4, CPNE5, CPNE6, CPNE7, CPNE8,
CPNE9, CRHBP, DPEP1, ECT2, EDN1, EEF2K, ENDOG, GUCA1A, GUCA1B, GUCA1C, HPCA, INHBB, IQGAP1, ITPKB, ITPKC, KCNB1, KCNH1, KCNIP2, KCNMB1, KCNMB2, KCNMB3, KCNMB4, LCE1D, LGMN, MCOLN1,
MEF2A, MEF2C, MICU1, MICU2, MICU3, NEUROD2, NLGN1, NRXN1, PKD2, PLCG2, PPIF, PRKAA1, PRKAA2, RASA4, RASA4B, RASAL1, RASGRP2, RYR1, RYR3, SCN5A, SLC25A24, SMPD1, STIM1, TRPM2, TUBA1A,
WNT5A
